isolated cleft palate
Drosophila melanogaster, Alliance of Genome Resources disease annotations

A cleft palate seen as an isolated malformation, distinct from cleft lip with or without cleft palate.

Identifier: DOID:0110213
Synonyms: isolated cleft palate, and mental retardation
Parent terms: is a intellectual disability; is a cleft palate
Evidence codes: IEA electronic annotation

Associated genes (1):
- dve (defective proventriculus): implicated via orthology, IEA based on Satb2 (Mmu)
